GO term: protein-N-terminal-alanine acetyltransferase activity
Species: Bos taurus
Database: Gene Ontology annotations
Description: Catalysis of the reaction: acetyl-CoA + N-terminal L-alanyl-[protein] = CoA + H+ + N-terminal N(alpha)-acetyl-L-alanyl-[protein].
Identifier: GO:0008999
Synonyms: peptide-alanine-alpha-N-acetyltransferase activity
Parent terms: is a protein-N-terminal amino-acid acetyltransferase activity
Aspect: molecular function
Evidence codes: IEA electronic annotation; ISS sequence or structural similarity

Genes annotated directly (1):
- NAA10 (N-alpha-acetyltransferase 10, NatA catalytic subunit): enables, ISS; IEA
